# Maraviroc

Organism: Homo sapiens
Source: DSigDB
Evidence: text mining of abstracts

Genes named with it (12):
- CD8A (CD8 subunit alpha): PMID 24384589, 24769244, 24185044, 24244635, 22875102, 23589670
- CCR5 (C-C motif chemokine receptor 5): PMID 22586094, 23529732, 21505306, 24155059, 20512044, 21692669
- ERVW-1 (endogenous retrovirus group W member 1, envelope): PMID 23794603, 20810746, 21555814, 23541872, 20570309, 22426469
- CCL5 (C-C motif chemokine ligand 5): PMID 22784116, 24080422, 20516552, 24651825, 24651825, 22637726
- ITIH4 (inter-alpha-trypsin inhibitor heavy chain 4): PMID 24172636, 20512044, 23555214, 22424737, 21345957, 20080975
- TACR2 (tachykinin receptor 2): PMID 22832712, 22034870, 22547624, 22533737, 22096393, 23677920
- CXCL12 (C-X-C motif chemokine ligand 12): PMID 21902586, 21902586, 20632803, 21381021, 21381021
- CD4 (CD4 molecule): PMID 20736151, 20430556, 22247337, 20009949, 24432612, 22361986
- CYGB (cytoglobin): PMID 21600016, 23965226, 20668439, 21080015, 21348537, 21671545
- ACKR5 (atypical chemokine receptor 5): PMID 24323316, 21133894, 21985364, 21985364, 21985364, 22849963
- CCL3 (C-C motif chemokine ligand 3): PMID 21775441, 21775441, 21118814, 21381021, 21133894
- HLP (hyperkeratosis lenticularis perstans): PMID 23835512, 23945605, 20206566, 21080015, 21080015, 22123705
